Cell type: Natural killer cell, Undefined, Intracranial Germinoma
Species: Homo sapiens
Database: CellMarker 2.0
Cell Ontology: CL:0000623
Papers: Immunohistochemical study of natural killer cells in tumor-infiltrating lymphocytes of primary intracranial germinomas. Journal of neurosurgery 1990 (PMID 1690793)
Tissue: Undefined
Condition: Intracranial Germinoma

Marker genes (1):
- IOT-10: experiment (PMID 1690793)
